# trachea formation

Organism: Rattus norvegicus
Source: Gene Ontology annotations
Aspect: biological process
Evidence codes: ISO sequence orthology

The process pertaining to the initial formation of a trachea from unspecified parts. The process begins with the specific processes that contribute to the appearance of the discrete structure and ends when the trachea is recognizable. The trachea is the portion of the airway that attaches to the bronchi as it branches.

Genes annotated directly: acts upstream of or within, ISO (7):
Bmp4, Ctnnb1, Map2k1, Map2k2, Mapk1, Mapk3, Tgfbr2

Identifier: GO:0060440
Parent terms: is a animal organ formation; part of trachea morphogenesis
